Organism: Homo sapiens
Source: Harmonizome dataset GeneRIF Biological Term Annotations
Set type: biological term
Association: gene-biological term associations from literature-supported statements describing functions of genes
Measurement: association by literature curation

Genes (8):
- NRAS (NRAS proto-oncogene, GTPase)
- BRAF (B-Raf proto-oncogene, serine/threonine kinase)
- KIT (KIT proto-oncogene, receptor tyrosine kinase)
- TERT (telomerase reverse transcriptase)
- CDKN2A (cyclin dependent kinase inhibitor 2A)
- MET (MET proto-oncogene, receptor tyrosine kinase)
- CSPG4 (chondroitin sulfate proteoglycan 4)
- PTEN (phosphatase and tensin homolog)

Set: lentiginous
